Organism: Homo sapiens
Source: DoRothEA
Confidence scale: A (highest, curated) to E (lowest, predicted from motifs or co-expression)

Confidence A, positive mode of regulation (14):
- BCL2L11 (BCL2 like 11)
- BCL6 (BCL6 transcription repressor)
- CDKN1A (cyclin dependent kinase inhibitor 1A)
- CDKN1B (cyclin dependent kinase inhibitor 1B)
- G6PC1 (glucose-6-phosphatase catalytic subunit 1)
- GADD45A (growth arrest and DNA damage inducible alpha)
- IGFBP1 (insulin like growth factor binding protein 1)
- PCK2 (phosphoenolpyruvate carboxykinase 2, mitochondrial)
- PPARGC1A (PPARG coactivator 1 alpha)
- RBL2 (RB transcriptional corepressor like 2)
- SCP2 (sterol carrier protein 2)
- SOD2 (superoxide dismutase 2)
- SPRY2 (sprouty RTK signaling antagonist 2)
- TNFSF10 (TNF superfamily member 10)

Transcription factor: FOXO4 (forkhead box O4)
